Organism: Rattus norvegicus
Source: Rat Genome Database disease ontology annotations
Evidence codes: ISO sequence orthology; ISS sequence or structural similarity

Genes annotated directly (1):
- Reep1 (receptor accessory protein 1): ISO from CTD; ISO from OMIM; ISO from ClinVar PMID:16199547; 1 more

Disease: hereditary spastic paraplegia 31
A hereditary spastic paraplegia that has material basis in mutation in the REEP1 gene on chromosome 2p11.
Identifier: DOID:0110782
Synonyms: autosomal dominant spastic paraplegia 31; autosomal dominant spastic paraplegia type 31; SPG31
Parent terms: is a autosomal dominant disease; is a hereditary spastic paraplegia
